Organism: Mus musculus
Source: Enrichr library COVID-19 Related Gene Sets 2021
Set type: gene sets from coronavirus studies: infection signatures, host interactors and screen hits
Resource: https://maayanlab.cloud/covid19/

Genes (444):
Aamdc, Ackr4, Acot13, Acta2, Actg2, Actl6a, Acyp2, Adh5, Akap12, Akr1b10, Aktip, Alg14, Anapc10, Angpt1, Angpt2, Ankrd6, Anxa2, Anxa5, Ap1s1, Apool, Arhgap12, Arhgap18, Armcx1, Asah1, Asph,
Aspn, Atg5, Atp6v1a, B3galt2, Bbip1, Bche, Bet1, Blvra, Bmp7, Bmpr1a, Bzw1, C1galt1c1, C1qtnf7, Cacybp, Calcrl, Calm1, Calm2, Calu, Casq2, Cav1, Cav2, Cbr4, Ccdc90b, Ccnc, Ccng1,
Cd200, Cd34, Cd55, Cd9, Cdc42ep2, Cdh13, Cdipt, Cdr2, Cep19, Cep83, Cetn2, Cfdp1, Cfl1, Chmp5, Chordc1, Cmc2, Cmss1, Cnih1, Cnn1, Coa6, Commd1, Commd10, Commd2, Commd3, Commd9,
Cox14, Cox20, Cox6b1, Cox7b, Coxfa4, Cpq, Crip1, Crls1, Cse1l, Csrp1, Csrp2, Ctnnbip1, Ctsb, Cxadr, Cyb5r3, Dcaf4, Dcps, Dcun1d1, Dcun1d2, Degs1, Dhrs1, Dhrs7c, Dmxl1, Dnaja1, Dnajc15,
Dnajc19, Dnajc24, Dpagt1, Dpt, Dpysl3, Dstn, Dusp3, Dusp6, Dynlt3, Ecm2, Ednrb, Eef1akmt1, Eef1e1, Eif4e, Eloc, Elp5, Emc2, Emcn, Emg1, Emp1, Enpep, Enpp3, Ephb1, Exoc6, Fam162a,
Far1, Fastkd2, Fcgrt, Fhl2, Fkbp14, Fkbp7, Fundc1, Fxyd6, Ggh, Glo1, Glod4, Glrx, Gng11, Gnpda2, Golph3l, Gpr22, Gpr37l1, Gstt1, Gtf3c6, Hacd1, Hat1, Haus8, Hibch, Hikeshi, Hsd17b12,
Hspa12a, Hspa13, Hspb3, Hspe1, Htr7, Ifngr1, Ift20, Igfbp7, Il13ra1, Immp1l, Impa1, Insig2, Ints14, Islr, Itga8, Itgbl1, Itm2a, Itm2c, Jam3, Kcne1, Kcnmb1, Kif6, Klhl13, Kpna3, Lage3,
Lamtor4, Laptm4b, Ldah, Dld, Lgals1, Lhpp, Lrrc1, Lrrc17, Lrrc27, Lsm3, Lsmem1, Lum, Lyrm7, Mapk8, Matn2, Mb, Mcam, Mdh1, Mea1, Med21, Med28, Med6, Mettl22, Mettl23, Mfap3,
Mff, Mgmt, Mkks, Mlip, Mob4, Mocs2, Morf4l2, Mrpl1, Mrpl13, Mrpl21, Mrpl22, Mrpl32, Mrpl35, Mrpl42, Mrpl46, Mrpl47, Mrpl50, Mrpl51, Mrpl55, Mrps11, Mrps14, Mrps16, Mrps18c, Mrps22, Msmo1,
Msrb2, Mterf2, Mtx2, Mycbp, Myh11, Myl2, Myl9, Myo1b, Naa20, Nbeal1, Ncbp2, Nck1, Ndn, Ndufa11, Ndufaf2, Ndufaf4, Ndufb2, Ndufc2, Ndufs4, Ndufs8, Ndufv2, Ndufv3, Nedd8, Nherf4, Nif3l1,
Nipsnap3b, Nkiras1, Nme6, Nostrin, Npnt, Nppa, Nptn, Nras, Nsmce2, Ntm, Nudt2, Ogn, Olfml2a, Oma1, Ormdl2, Osgepl1, Ostc, Otud6b, P2ry14, Pcdhb16, Pdcd10, Pdcl, Pde1c, Pde5a, Pdgfrl,
Pdzd11, Pepd, Pet100, Pex2, Pf4, Pgk1, Pigx, Pin1, Pkia, Pln, Pls3, Pola1, Polr1e, Polr3k, Postn, Ppfia2, Ppm1f, Ppp6c, Prkra, Prrg1, Psmb7, Ptcd3, Ptgis, Ptprz1, Pmp22,
Pycard, Qpct, Qrsl1, Rab28, Rab31, Rala, Rap1a, Rcbtb2, Rfc3, Rgs2, Rgs4, Rnaseh2b, Rnf121, Rnf141, Robo2, Rpp21, Rps27l, Rpusd4, Rsu1, Rxrg, S100a1, S100a10, S100a16, S100b, S1pr3,
Sacs, Sarnp, Scai, Sccpdh, Scfd1, Scgb1c1, Sdc2, Sdcbp, Sdhaf4, Sdhd, Sec22a, Sec23a, Sec23b, Sec61b, Selenof, Sema3c, Senp8, Serpini1, Sh3bgrl, Sh3kbp1, Ska2, Slc1a1, Slirp, Smim11, Smim14,
Smim15, Smim20, Smim5, Snapc5, Sncg, Snrnp25, Snrpd1, Snx1, Snx6, Sparc, Sparcl1, Spryd7, Sptssa, Srek1ip1, Srgn, Ss18l2, Ssna1, Ssr2, Stag2, Stbd1, Stk39, Susd5, Svbp, Svip, Synj2bp,
Tagln, Tbca, Tceal1, Tceal8, Tceal9, Tcf21, Tecr, Tefm, Ten1, Tfpi2, Tgds, Them4, Thnsl1, Thyn1, Timm21, Timm8b, Tm4sf1, Tmem123, Tmem126b, Tmem141, Tmem14c, Tmem204, Tmem242, Tmem45a, Tmem68,
Tmem88, Tmem97, Tmem9b, Tmsb4x, Tmx3, Tnfaip8, Tnfrsf21, Tnnc1, Tom1l1, Tomm5, Tpi1, Tpm4, Tppp3, Trappc1, Trdmt1, Trdn, Trim13, Triqk, Trmt2b, Tspan12, Tspan6, Tstd3, Tuba1a, Tuba1b, Tubb2a,
Tusc3, Txndc12, Txndc17, Uap1, Uba3, Uba6, Uqcc2, Uqcrb, Uqcrc2, Uros, Vamp3, Vkorc1, Vps29, Vps35, Vtn, Washc3, Ywhaq, Zc3hc1, Zcchc17

Set: 500 genes down-regulated by SARS-CoV-2 in mouse Heart cells at 7 dpi from GSE162113
Study: GSE162113
